Compound: NSC-67061
Species: Homo sapiens
Database: Probes & Drugs

Targets (12):
- ABCB11 (ATP binding cassette subfamily B member 11): biochemical pActivity 4.5
- ALDH1A1 (aldehyde dehydrogenase 1 family member A1): biochemical pActivity 4.6
- HSD17B10 (hydroxysteroid 17-beta dehydrogenase 10): biochemical pActivity 4.85
- KDM4E (lysine demethylase 4E): biochemical pActivity 4.55
- NPC1 (NPC intracellular cholesterol transporter 1): biochemical pActivity 5.9
- NPSR1 (neuropeptide S receptor 1): biochemical pActivity 4.9
- PHKA2 (phosphorylase kinase regulatory subunit alpha 2): biochemical pActivity 5.05
- PKM (pyruvate kinase M1/2): biochemical pActivity 4.8
- RAB9A (RAB9A, member RAS oncogene family): biochemical pActivity 6.2
- RORC (RAR related orphan receptor C): biochemical pActivity 5.0
- SMN1 (survival of motor neuron 1, telomeric): biochemical pActivity 5.1
- TP53 (tumor protein p53): biochemical pActivity 4.95
